Organism: Homo sapiens
Source: DisGeNET, all sources
Class: Neoplastic Process

Score 0.3 or more (5):
PTEN, CASP8, ING1, PIK3CA, TNFRSF10B

Score below 0.1, mostly text-mined (118):
- TP53 (tumor protein p53)
- EGFR (epidermal growth factor receptor)
- CDKN2A (cyclin dependent kinase inhibitor 2A)
- CD274 (CD274 molecule)
- CD44 (CD44 molecule (IN blood group))
- ALB (albumin)
- XIAP (X-linked inhibitor of apoptosis)
- FAS (Fas cell surface death receptor)
- FASLG (Fas ligand)
- ATM (ATM serine/threonine kinase)
- CCND1 (cyclin D1)
- BMI1 (BMI1 proto-oncogene, polycomb ring finger)
- BSG (basigin (Ok blood group))
- BST2 (bone marrow stromal cell antigen 2)
- CALD1 (caldesmon 1)
- CD68 (CD68 molecule)
- CDH1 (cadherin 1)
- CRP (C-reactive protein)
- CSF2 (colony stimulating factor 2)
- CTNNB1 (catenin beta 1)
- DAP (death associated protein)
- DEFB1 (defensin beta 1)
- ENG (endoglin)
- ERCC1 (ERCC excision repair 1, endonuclease non-catalytic subunit)
- FGA (fibrinogen alpha chain)
- FGF1 (fibroblast growth factor 1)
- FGFR1 (fibroblast growth factor receptor 1)
- FGFR4 (fibroblast growth factor receptor 4)
- FHIT (fragile histidine triad diadenosine triphosphatase)
- FOXM1 (forkhead box M1)
- MTOR (mechanistic target of rapamycin kinase)
- FUT1 (fucosyltransferase 1 (H blood group))
- GBP1 (guanylate binding protein 1)
- GSTM1 (glutathione S-transferase mu 1)
- GZMB (granzyme B)
- CFH (complement factor H)
- HGF (hepatocyte growth factor)
- HIF1A (hypoxia inducible factor 1 subunit alpha)
- HOXA9 (homeobox A9)
- IRF6 (interferon regulatory factor 6)
- ITK (IL2 inducible T cell kinase)
- KPNA2 (karyopherin subunit alpha 2)
- KRT18 (keratin 18)
- KRT19 (keratin 19)
- SMAD2 (SMAD family member 2)
- CXCL9 (C-X-C motif chemokine ligand 9)
- MLLT3 (MLLT3 super elongation complex subunit)
- MMP2 (matrix metallopeptidase 2)
- MRC1 (mannose receptor C-type 1)
- MSI1 (musashi RNA binding protein 1)
- MYC (MYC proto-oncogene, bHLH transcription factor)
- NBN (nibrin)
- NID1 (nidogen 1)
- NNMT (nicotinamide N-methyltransferase)
- PECAM1 (platelet and endothelial cell adhesion molecule 1)
- SERPINA1 (serpin family A member 1)
- SERPINB5 (serpin family B member 5)
- SERPINE2 (serpin family E member 2)
- PLAU (plasminogen activator, urokinase)
- MAP2K7 (mitogen-activated protein kinase kinase 7)
- PTPRZ1 (protein tyrosine phosphatase receptor type Z1)
- PXN (paxillin)
- RPE65 (retinoid isomerohydrolase RPE65)
- SAT1 (spermidine/spermine N1-acetyltransferase 1)
- CCL2 (C-C motif chemokine ligand 2)
- CXCL12 (C-X-C motif chemokine ligand 12)
- SLC2A1 (solute carrier family 2 member 1)
- SLC22A3 (solute carrier family 22 member 3)
- SPP1 (secreted phosphoprotein 1)
- ZEB1 (zinc finger E-box binding homeobox 1)
- TERT (telomerase reverse transcriptase)
- TIMP1 (TIMP metallopeptidase inhibitor 1)
- TP73 (tumor protein p73)
- SUMO1 (small ubiquitin like modifier 1)
- UVRAG (UV radiation resistance associated)
- CXCR4 (C-X-C motif chemokine receptor 4)
- YARS1 (tyrosyl-tRNA synthetase 1)
- TP63 (tumor protein p63)
- TNFSF13 (TNF superfamily member 13)
- TNFSF10 (TNF superfamily member 10)
- CD164 (CD164 molecule)
- P4HA2 (prolyl 4-hydroxylase subunit alpha 2)
- DLGAP1 (DLG associated protein 1)
- KLF4 (KLF transcription factor 4)
- AKR1A1 (aldo-keto reductase family 1 member A1)
- PRDX4 (peroxiredoxin 4)
- PDPN (podoplanin)
- TNFSF13B (TNF superfamily member 13b)
- PGRMC1 (progesterone receptor membrane component 1)
- CKAP4 (cytoskeleton associated protein 4)
- NID2 (nidogen 2)
- STAB1 (stabilin 1)
- MAU2 (MAU2 sister chromatid cohesion factor)
- SMUG1 (single-strand-selective monofunctional uracil-DNA glycosylase 1)
- SLC7A11 (solute carrier family 7 member 11)
- NOC2L (NOC2 like nucleolar associated transcriptional repressor)
- RMDN1 (regulator of microtubule dynamics 1)
- IL23A (interleukin 23 subunit alpha)
- RMDN3 (regulator of microtubule dynamics 3)
- STK32B (serine/threonine kinase 32B)
- SYBU (syntabulin)
- NLRP2 (NLR family pyrin domain containing 2)
- SCUBE2 (signal peptide, CUB domain and EGF like domain containing 2)
- ERAP2 (endoplasmic reticulum aminopeptidase 2)
- NEIL1 (nei like DNA glycosylase 1)
- MAP1LC3B (microtubule associated protein 1 light chain 3 beta)
- ARHGAP24 (Rho GTPase activating protein 24)
- DOT1L (DOT1 like histone lysine methyltransferase)
- BAGE3 (BAGE family member 3)
- NLRP3 (NLR family pyrin domain containing 3)
- RMDN2 (regulator of microtubule dynamics 2)
- CITED4 (Cbp/p300 interacting transactivator with ED-rich tail 4)
- NEIL2 (nei like DNA glycosylase 2)
- MIRLET7G (microRNA let-7g)
- MIR182 (microRNA 182)
- MIR27A (microRNA 27a)
- LOC110806263
- H3P10 (H3 histone pseudogene 10)

Disease: Squamous cell carcinoma of mouth
UMLS: C0585362
